Organism: Mus musculus
Source: miEAA, NPInter mature

microRNAs (2):
mmu-miR-200a-3p, mmu-miR-141-3p

microRNA set: NONMMUG021491
